# Hrb87F (Heterogeneous nuclear ribonucleoprotein at 87F)

Organism: Drosophila melanogaster
Source: ChIP-Atlas target genes
Method: ChIP-seq peaks within 1 kb of the transcription start site, averaged over public experiments; at most 1,000 genes are listed

Genes ranked by mean peak score (1000):
ORY, CG43711, tun, CG8249, Pp1-Y1, ro, T48, mRpL13, CG10602, Muc30E, sgll, CG2993, Hsp70Ba, nemy, Ubi-p63E, TM4SF, CG31798, CG17544, lace, Reg-2, TER94, Ste12DOR, CheB93b, ush, lobo,
Sar1, Sox14, CG10011, Cnx99A, CG9988, Lac, THADA, Hers, dco, CG32196, Cul1, CG12159, unc-5, CG14762, Uba1, Abl, dachs, CheA29a, Ugt316A1, Sfxn2, RpS11, Dlg5, CG4970, CG12054, ATPsynC,
CG6966, mtgo, RabGGTa, CG17698, RpL23, CG13531, Sap-r, CG13896, ppk8, ctrip, mtSSB, CG31021, CG2246, CG6073, Atpalpha, PAN3, CG32486, kek4, dpr2, RpL3, CG6693, vas, solo, snRNP-U1-C, gukh,
TfIIS, CG6040, CG7900, step, CG1416, Vha55, Snx3, RpL23A, Galphai, Tsp96F, SppL, Tsp42Ee, Tsp42Ed, Rab26, Pc, SteXh:CG42398, CG6621, fl(2)d, CG13339, CG15025, CG5674, CG14990, dre4, cpo, Eaf,
Obp99b, l(3)73Ah, CG32163, His1:CG33864, His1:CG33849, His1:CG33846, His1:CG33843, His1:CG33840, His1:CG33837, His1:CG33804, sowah, stl, CycB, CG2924, Smyd4-4, SkpB, Gnf1, VhaAC45, Gnptab, CG30428, Adf1, cno, trx, RpS15, CG4927,
klar, Rca1, eIF4G2, CG33111, MCU, CG17746, Hacd2, csw, RpS10a, Atox1, CG18011, CG8861, Socs36E, CG17681, lin, Pgi, CG3808, Unc-76, CG16903, CG11964, pico, Nup205, P5cr-2, Cortactin, CG5823,
AnxB9, tant, Jon65Ai, htk, Hml, sp3, spg, Apc, bcd, UQCR-Q, kcc, Sfmbt, Nap1, CG5439, CG43925, CG34253, Mpcp2, CG43246, dmpd, CSN6, PolQ, Oatp30B, Mapmodulin, cindr, RpL30,
CG46398, CG33177, Lk6, Etf-QO, CG33170, CG33169, dup, SRPK, CG8635, wake, loco, Top2, CG10026, sktl, mRpS6, Cip4, Dpit47, Sirup, CG7227, Rtnl1, Rnb, Drice, CG12115, CG12057, Eh,
fal, Naa40, Kul, CG18731, Fas1, Ccdc114, NAT1, Reck, Gem3, CG32061, Svil, CG15482, alph, Tpst, CG46311, CG31041, CG9380, l(3)psg2, Unc-115a, Secp43, ND-B8, Men-b, CG6051, nxf4, CG32816,
CG10177, CG31279, RFeSP, msk, Arp3, nudC, Mbs, Diap1, CG9674, rdgBbeta, snRNP-U1-70K, Art4, CG34054, Hydr1, CG18659, mIF2, rho-7, CrebB, CG8298, CG7156, 14-3-3epsilon, bug, Diap2, Tlk, Rala,
mthl14, E(bx), CG15279, Tmem18, Dyb, DUBAI, Dph2, CG14860, lectin-22C, Su(dx), cos, Dhx15, CG32409, lig, CG17977, mad2, CG14692, rno, mri, Pde11, CG15160, VhaAC39-2, Fib, CG3085, CG18508,
Polr2H, CG11247, grnd, CG9344, CG10283, mnb, CG6788, CkIIalpha-i3, drongo, Sgt, BicD, SNF4Agamma, wcy, Tim23, CG4949, CG6465, CG42680, CG4174, CG13380, pds5, Mppe, pkaap, e(y)3, crp, Rcd-1,
LeuRS-m, Frl, Dhc64C, CG13484, Pglym78, CG11882, DPCoAC, CG5180, CG3548, ATPsynF, bel, alt, CG7655, CG14837, Lnk, SREBP, Gyc76C, CG42637, Jra, RpL5, CG17490, EDTP, RhoGEF3, Nepl8, CG7509,
Rcc1, frtz, CG8306, CG18528, CG33465, cic, capt, Tango14, MAN1, Chi, QIL1, mRpL47, Kdm3, CG8176, Ufd1, NaPi-III, mdy, aqz, Tfb5, CG31917, ASPP, smg, Zip99C, CG5087, CG34133,
eEF1alpha1, Vps20, Sgt1, Eo, Aldh-III, CG31928, CG42788, sli, dod, tefu, Not1, Meltrin, Hsc70-4, Nt5c, Ste:CG33247, Ste:CG33237, Fkbp59, CG13306, Aps, Drat, Cyt-b5, scramb1, px, CG11362, tau,
CG6479, blanks, GstS1, Wdr62, Ufl1, Targ2, Targ1, CG1943, CG10512, CG31886, CG5510, CG34376, CG34288, Larp4B, RpS4, mRpL1, CG9626, p47, Taf7, EMC1, shg, cpa, beat-Ia, ball, RpL26,
His2Av, CG3902, tzn, CG3698, CG13096, ScpX, Rme-8, Mfe2, CG17597, galectin, shps, mbc, Nup98-96, CG10357, Act42A, Taf1, CG12236, Jupiter, GluProRS, CG14710, AP-1sigma, Paip2, Vha68-2, bun, ScsbetaA,
CG11857, Polr2F, CG33299, Mms19, Kat60, CG4364, r-l, dmrt93B, yem, PAN2, Ctl2, AIMP1, CG9171, PhKgamma, Fam92, RpS3, CG7878, LysB, BTBD9, Atg8a, goe, alpha-Man-Ib, Pdhb, Galphaq, CG45086,
wgn, tko, smash, Pomp, Prx2, RpL34b, CG8132, Mat1, Grip71, Faf2, CG12093, Atg2, RpLP2, Dd, CG1486, pzg, RpL41, Nelf-A, NaCP60E, MFS15, CG7707, Afg3l2, CG33502, CG3337, CG32857,
CG32500, CG12974, CG31816, CG11608, grn, arr, RpL31, Pi3K92E, Lrrk, CG12929, RpL7, Ripalpha, Usp1, Hr39, Fancm, CG3358, CG31626, pre-mod(mdg4)-O, pre-mod(mdg4)-N, pre-mod(mdg4)-AA, Npc2b, Ilk, Trmt112, Cyfip, Klp98A,
Irk3, HmgZ, Fkbp39, l(2)k10201, alien, Try29F, Non1, CG18661, CG1607, ana3, RpS30, Cpsf160, CG8839, Asx, sba, raskol, CG8173, CG31141, Atg13, bdg, jagn, Rop, Ras64B, MtnA, His2B:CG33910,
His2B:CG33908, His2B:CG33906, His2B:CG33904, His2B:CG33902, His2B:CG33900, His2B:CG33898, His2B:CG33896, His2B:CG33894, His2B:CG33892, His2B:CG33890, His2B:CG33888, His2B:CG33886, His2B:CG33884, His2B:CG33882, His2B:CG33880, His2B:CG33878, His2B:CG33876, His2B:CG33874, His2B:CG33872, His2B:CG33870, Dis3, CG8500, Rrp5, CG10232, CG9018,
ACXD, cib, CG9304, CG8675, Vps2, Pms2, PIG-C, Exo84, Dpm2, CG12016, l(2)gl, Gp150, Tgi, Abp1, Boot, ecd, Maf1, CG13806, l(2)09851, Srp54k, RpS28a, Rab5, Mgat2, Gen, Axud1,
Axn, zip, uzip, Eaf6, Snx27, Nuak, CG17065, LanB2, alphaTub84B, Tailor, Np, unk, l(2)gd1, RpS12, RpL37-1, RpL17, Reps, CG16964, Adk2, Gdap2, CG30380, CG30379, CG31998, raw, pnt,
l(3)80Fg, CG2225, Elp5, CG1275, scny, RpL38, Kpc1, CG42542, trbd, dmt, Slmap, CG42446, CG17931, Tpi, Cks30A, CG8366, CG10600, tay, endos, ebi, Phf7, CG9577, CG6650, AP-2alpha, Vamp7,
Sting, Git, Elp2, CD98hc, RpS23, tsr, sei, rumi, ics, bbc, Usp12-46, Syb, Sos, CG7029, CG16888, eIF4E1, alc, Tapdelta, Rap1, InR, CG8788, CG44286, sra, beta-PheRS, Spec2,
RpL13A, CG31637, Dph4, CG13912, Bin1, nuf, nan, Septin4, CIA30, CG7601, CG4678, CG34033, CG1648, Teh1, Nipped-A, Glo1, PolI, Lerp, IntS12, CG9986, Agpat4, RpS14a, Pp2A-29B, Lamp1, Dhdds,
nod, eIF3c, CG3107, CCHa1-R, mip120, Ubc6, RtcB, Ogdh, vlc, p23, hppy, bam, SLIRP2, Mkk4, CG15563, spas, pAbp, Miro, CG8677, CG6195, CG31220, Atg18b, tgo, Rbsn-5, PAPLA1,
CG2906, Sqor, CG14764, ppk29, eEF5, Strip, Gtpx, Ire1, Hsc70-5, CG9663, CG8531, Mrm2, AdipoR, larp, CG43658, wac, toc, slmb, LRR, DIP2, Coq9, CG5793, CG30496, Bre1, msps,
beta'COP, Mtpalpha, Dap160, CG9302, pths, CG7044, Tbc1d22, CG4238, eEF1gamma, Syn2, Set2, Sec13, Prosap, Pino, NSD, CG42354, CG1998, CG15517, BOD1, ATPsynCF6, nclb, mRpS23, hoip, eca, TfIIEalpha,
Pka-C1, CenG1A, CG32939, CG31076, CG31075, CG30016, CG30015, CG18542, lolal, CG10914, RpS15Aa, Naus, CSN8, CG7879, CG5767, CG34005, CG15747, Tmep, psq, Ssl1, Rab10, Lrp4, CycD, Chro, CG17068,
CG10038, sw, CG7692, CG42662, CG17486, CG10139, r, barc, Cp190, Nemp, CG4338, Aef1, lap, PNUTS, Khc-73, CG10055, scrib, plum, Abd-B, SelT, Syx1A, RpL15, E(Pc), pdgy, chif,
RpS17, MTF-1, LSm7, Camta, CG9030, BuGZ, nrv2, dikar, M6, JMJD4, HnRNP-K, Glg1, CG7785, fax, cyst, Serinc, Crtc, Remo, CG12986, stet, stc, ec, agt, Rrp42, Prosbeta1,
CG31949, mthl1, SNRPG, RpS26, CG40191, HisT, IntS6, Rtel1, SMC6, CG6204, CG33777, Tpr2, iPLA2-VIA, Ciz1, Tbc1d8-9, CG32436, trio, spi, ftz-f1, ZnT49B, CG9205, CG8778, msn, gudu, RpL8,
RhoBTB, Ide, Fer3, CG8950, Mov10, CG5149, CG13430, BORCS7, pre-mod(mdg4)-Y, pre-mod(mdg4)-X, pre-mod(mdg4)-W, pre-mod(mdg4)-V, pre-mod(mdg4)-U, pre-mod(mdg4)-E, pre-mod(mdg4)-C, pre-mod(mdg4)-AE, pre-mod(mdg4)-AD, pre-mod(mdg4)-AB, Syx17, Tim17b, Orc5, Arpc1, Hipk, Cypl, cnc,
Mst36Fa, CG31751, mthl15, mor, me31B, mEFTs, Tim10, Ppcdc, Hel89B, Fibp, Fdx2, Dhc36C, Deaf1, CG42497, CG42496, CG15012, CG11263, nolo, CG8728, CG17855, mus301, kuk, RpS5a, Keap1, Chchd2,
Setx, side-II, crok, CG6583, mRpS16, cg, fy, emb, Spn88Eb, Spn, PRL-1, Mau2, EndoGI, Usp15-31, RPA1, Mcm2, CG31687, CG31683, CG18858, shn, rl, Snp, Eip75B, CG13501, retm,
porin, mtd, frj, Vha68-1, mTor, Tim17b1, SmydA-3, RpL11, CG7546, tsu, Nf-YA, IM18, Eglp1, CG9902, CG5916, Mic26-27, CG43209, Srg3, CG30195, CG2852, CG10332, Bet3, Usp47, Trx2, Task6,
DnaJ-1, yata, Spf45, Slbp, Sirt1, Rpn2, DnaJ-H, ATPsyngamma, Ube4B, CG5056, CG17528, cyp33, RpL18A, MESR4, Ero1L, Ehbp1, CG34194, CG1142, imd, Usp5, Tsen15, Tm1, P58IPK, HisRS, Dp1,
CG6470, CG3638, Bx, BtbVII, sty, Su(H), CIAPIN1, CG34250, CG31457, Acsl, zpg, shot, rut, eIF3k, SMC2, Rexo5, JMJD6, Muted, Ercc1, CG7071, CG34345, CG14903, glo, ClpP, COX5A
